Eye-epithelial Cell Of Lacrimal Sac
Homo sapiens, Enrichr library Tabula Sapiens

Set type: marker genes of a cell type
Resource: https://tabula-sapiens-portal.ds.czbiohub.org/

Genes (100):
- ACTG1 (actin gamma 1)
- ANXA1 (annexin A1)
- B2M (beta-2-microglobulin)
- C11orf96 (chromosome 11 open reading frame 96)
- CD55 (CD55 molecule (Cromer blood group))
- CLU (clusterin)
- CRYAB (crystallin alpha B)
- CSRP2 (cysteine and glycine rich protein 2)
- DNAJB1 (DnaJ heat shock protein family (Hsp40) member B1)
- EEF1A1 (eukaryotic translation elongation factor 1 alpha 1)
- EIF1 (eukaryotic translation initiation factor 1)
- FABP5 (fatty acid binding protein 5)
- FGFBP1 (fibroblast growth factor binding protein 1)
- FTH1 (ferritin heavy chain 1)
- FTL (ferritin light chain)
- H2AZ1 (H2A.Z variant histone 1)
- HSP90AA1 (heat shock protein 90 alpha family class A member 1)
- HSP90AB1 (heat shock protein 90 alpha family class B member 1)
- HSPA1A (heat shock protein family A (Hsp70) member 1A)
- HSPB1 (heat shock protein family B (small) member 1)
- KRT12 (keratin 12)
- KRT14 (keratin 14)
- KRT5 (keratin 5)
- LCN1 (lipocalin 1)
- LTF (lactotransferrin)
- LYZ (lysozyme)
- MT-ATP6 (mitochondrially encoded ATP synthase 6)
- MT-CO1 (mitochondrially encoded cytochrome c oxidase I)
- MT-CO2 (mitochondrially encoded cytochrome c oxidase II)
- MT-CO3 (mitochondrially encoded cytochrome c oxidase III)
- MT-CYB (mitochondrially encoded cytochrome b)
- MT-ND1 (mitochondrially encoded NADH dehydrogenase 1)
- MT-ND2 (mitochondrially encoded NADH dehydrogenase 2)
- MT-ND3 (mitochondrially encoded NADH dehydrogenase 3)
- MT-ND4 (mitochondrially encoded NADH dehydrogenase 4)
- MT-ND4L (mitochondrially encoded NADH 4L dehydrogenase)
- MT-ND5 (mitochondrially encoded NADH dehydrogenase 5)
- OPRPN (opiorphin prepropeptide)
- PTMA (prothymosin alpha)
- RPL10A (ribosomal protein L10a)
- RPL11 (ribosomal protein L11)
- RPL12 (ribosomal protein L12)
- RPL13A (ribosomal protein L13a)
- RPL15 (ribosomal protein L15)
- RPL18 (ribosomal protein L18)
- RPL18A (ribosomal protein L18a)
- RPL19 (ribosomal protein L19)
- RPL21 (ribosomal protein L21)
- RPL26 (ribosomal protein L26)
- RPL27A (ribosomal protein L27a)
- RPL28 (ribosomal protein L28)
- RPL29 (ribosomal protein L29)
- RPL3 (ribosomal protein L3)
- RPL30 (ribosomal protein L30)
- RPL32 (ribosomal protein L32)
- RPL34 (ribosomal protein L34)
- RPL35A (ribosomal protein L35a)
- RPL36 (ribosomal protein L36)
- RPL37 (ribosomal protein L37)
- RPL37A (ribosomal protein L37a)
- RPL39 (ribosomal protein L39)
- RPL41 (ribosomal protein L41)
- RPL5 (ribosomal protein L5)
- RPL7A (ribosomal protein L7a)
- RPL8 (ribosomal protein L8)
- RPL9 (ribosomal protein L9)
- RPLP1 (ribosomal protein lateral stalk subunit P1)
- RPLP2 (ribosomal protein lateral stalk subunit P2)
- RPS11 (ribosomal protein S11)
- RPS13 (ribosomal protein S13)
- RPS14 (ribosomal protein S14)
- RPS15 (ribosomal protein S15)
- RPS15A (ribosomal protein S15a)
- RPS16 (ribosomal protein S16)
- RPS18 (ribosomal protein S18)
- RPS19 (ribosomal protein S19)
- RPS2 (ribosomal protein S2)
- RPS20 (ribosomal protein S20)
- RPS23 (ribosomal protein S23)
- RPS24 (ribosomal protein S24)
- RPS27 (ribosomal protein S27)
- RPS27A (ribosomal protein S27a)
- RPS28 (ribosomal protein S28)
- RPS3 (ribosomal protein S3)
- RPS3A (ribosomal protein S3A)
- RPS4X (ribosomal protein S4 X-linked)
- RPS6 (ribosomal protein S6)
- RPS8 (ribosomal protein S8)
- RPS9 (ribosomal protein S9)
- S100A10 (S100 calcium binding protein A10)
- S100A11 (S100 calcium binding protein A11)
- S100A2 (S100 calcium binding protein A2)
- S100A4 (S100 calcium binding protein A4)
- S100A6 (S100 calcium binding protein A6)
- S100A9 (S100 calcium binding protein A9)
- SLPI (secretory leukocyte peptidase inhibitor)
- SMR3A (submaxillary gland androgen regulated protein 3A)
- TM4SF1 (transmembrane 4 L six family member 1)
- TMSB4X (thymosin beta 4 X-linked)
- TPT1 (tumor protein, translationally-controlled 1)
